Organism: Macaca mulatta
Source: Gene Ontology annotations
Aspect: molecular function
Evidence codes: IBA biological aspect of ancestor; IEA electronic annotation

Genes annotated directly (1):
- PRPF31 (pre-mRNA processing factor 31): enables, IEA

Genes annotated directly: enables, IBA (4):
- A0A5F7ZYR7
- SNRPB (small nuclear ribonucleoprotein polypeptides B and B1)
- A0A5F8ABQ2
- SNRPN (small nuclear ribonucleoprotein polypeptide N)

Further genes annotated to more specific terms (3):
- RBM23 (RNA binding motif protein 23)
- RBM39 (RNA binding motif protein 39)
- STRAP (serine/threonine kinase receptor associated protein)

GO term: snRNP binding
Binding to a small nuclear ribonucleoprotein particle.
Identifier: GO:0070990
Parent terms: is a ribonucleoprotein complex binding
Child terms with annotated genes: U1 snRNP binding (2); U2 snRNP binding (1)
